Organism: Caenorhabditis elegans
Source: WormCat

Genes (56):
- Y37E3.17 (Dimethylglycine dehydrogenase, mitochondrial)
- djr-1.2 (Glutathione-independent glyoxalase DJR-1.2)
- chch-3 (MICOS complex subunit MIC19)
- mff-2 (Mitochondrial fission factor)
- F41E6.5 (FMN hydroxy acid dehydrogenase domain-containing protein)
- hphd-1 (Hydroxyacid-oxoacid transhydrogenase, mitochondrial)
- C34C12.8 (GrpE protein homolog, mitochondrial)
- F22B8.7 (MOSC domain-containing protein)
- eat-3 (Dynamin-like GTPase OPA1, mitochondrial)
- romo-1 (Reactive oxygen species modulator 1)
- alh-3 (10-formyltetrahydrofolate dehydrogenase)
- Y50E8A.6 (Glycerol-3-phosphate dehydrogenase)
- dhs-3 (Protein dhs-3)
- mai-2 (ATPase inhibitor mai-2, mitochondrial)
- F53E10.1 (MOSC domain-containing protein)
- C27H6.9 (Mitochondrial genome maintenance exonuclease 1)
- F10D7.3 (putative monothiol glutaredoxin F10D7.3)
- Y94A7B.11 (Reactive oxygen species modulator 1)
- F56A11.5 (MOSC domain-containing protein)
- T18D3.9 (Mitochondrial inner membrane protein Mpv17)
- pdr-1 (E3 ubiquitin-protein ligase parkin;RBR-type E3 ubiquitin transferase;Ubiquitin-like domain-containing protein)
- nadk-2 (NAD kinase 2, mitochondrial)
- F46B6.4 (Hflx-type G domain-containing protein)
- sco-1 (Thioredoxin domain-containing protein)
- stt-3 (Dolichyl-diphosphooligosaccharide--protein glycosyltransferase subunit stt-3)
- Y71G12B.10 (hydroxymethylglutaryl-CoA lyase)
- ftn-2 (Ferritin)
- phb-1 (Mitochondrial prohibitin complex protein 1)
- dld-1 (Dihydrolipoyl dehydrogenase, mitochondrial)
- Y116A8C.30 (NADH dehydrogenase)
- nadk-1 (NAD(+) kinase)
- cchl-1 (putative holocytochrome-c-type synthase)
- let-721 (Electron transfer flavoprotein-ubiquinone oxidoreductase, mitochondrial)
- mai-1 (ATPase inhibitor mai-1, mitochondrial)
- ZK470.1 (Mpv17-like protein 2)
- T05H4.4 (NADH-cytochrome b5 reductase)
- atad-3 (ATPase family AAA domain-containing protein 3)
- immt-2 (MICOS complex subunit MIC60-2)
- prel-3 (PRELI/MSF1 domain-containing protein)
- nsun-5 (26S rRNA (cytosine-C(5))-methyltransferase nsun-5)
- phb-2 (Mitochondrial prohibitin complex protein 2)
- immt-1 (MICOS complex subunit MIC60-1)
- lhgd-1 (L-2-hydroxyglutarate dehydrogenase, mitochondrial)
- gpdh-3 (putative glycerol-3-phosphate dehydrogenase, mitochondrial)
- ftn-1 (Ferritin)
- sodh-2 (Alcohol dehydrogenase 2)
- glod-4 (Glyoxalase 1)
- F36D4.6 (Resolvase/invertase-type recombinase catalytic domain-containing protein)
- Y116A8C.27 (ATP synthase mitochondrial F1 complex assembly factor 2;DUF3800 domain-containing protein)
- adh-1 (Alcohol dehydrogenase 1)
- nuaf-5 (Arginine-hydroxylase NDUFAF5, mitochondrial)
- etfb-1 (Electron transfer flavoprotein subunit beta)
- F54A3.5 (MICOS complex subunit Mic10)
- etfa-1 (putative electron transfer flavoprotein subunit alpha, mitochondrial)
- djr-1.1 (Glutathione-independent glyoxalase DJR-1.1)
- R107.2 (ATP-dependent (S)-NAD(P)H-hydrate dehydratase)

Category: Metabolism: mitochondria: other
